ASCL1 (achaete-scute family bHLH transcription factor 1)
Homo sapiens, ChEA3 tissue library, pancreas

Content: genes co-expressed with the factor in samples of this tissue

Co-expressed genes (300):
CALY, PCSK1N, LMO1, TMPRSS6, AVP, AC241585.1, TMEM61, C1QL1, FBXL15, RP11-65B7.2, NR0B2, PPP1R1A, DNAJC12, RNASEK, GHRL, FXYD6-FXYD2, GOLT1A, FFAR4, B3GNT8, ATP6V0B, MYBPHL, GABARAP, SAMD11, ZNRF2P3, ADGRA1,
TSTD1, NENF, AC245100.1, ANKRD65, C1orf122, GADD45G, AC018755.16, RASD1, COMTD1, FAM131C, IGSF22, COX14, FXYD2, SERF2, CLDN3, DPM3, ANTKMT, ST6GALNAC5, IFI27L2, SELENOH, CD63, SOCS2, RP4-590F24.1, OXT, KIRREL3,
NKX1-1, COX7A1, BBLN, YIF1A, RP11-476I15.6, NDN, CCDC92B, GCGR, ID1, NEURL1, NICOL1, SCAND1, ORMDL2, RNASEH2CP1, VKORC1, KLF2P2, INSM1, SDSL, NLRP1, FANCF, FKBP2, ELAVL4, HPN, DHRS2, C1orf210,
ATP5IF1, METRN, RAB26, COX6A1, ID4, TMBIM4, CH17-132F21.4, RP11-213N20.1, FEV, DHRS7, HAGH, SMIM22, MNX1, INS-IGF2, TMEM208, C12orf57, TMEM238, SVIP, CNIH2, SERP2, NPM2, SAT2, RP4-669B10.6, IMMP1L, MYMK,
AGT, RP11-599B13.6, RPL21P122, NEUROD1, RBP4, ARL6IP4, SYCE1L, GPX7, KRTCAP2, BORCS7, CHST8, MBL1P, ZNF821, AC171558.2, AC016909.2, ECHDC3, BPIFA1, BTG1, JUNB, RPS27L, C16orf86, MDP1, TSC22D1, TRAPPC13P1, SLC16A11,
RP11-529O20.2, CNPY2, C15orf61, RGS9, C2CD4B, ASCL2, MRPL57, MT1F, RP11-440L16.1, FOXA2, PEMT, UCHL1, EMC7, HSD17B14, PRDX5, ANAPC16, RIC3, ADAM2, SSR4, TMEM35B, WDR25, WNT4, GABARAPL2, SERGEF, CCDC184,
MYL11, NTPCR, TMEM258, OLIG1, RP11-228O6.2, MED11, APOBEC2, COX17, TCERG1L, TGFBR3L, ARL4D, ISCU, MSRB2, RTL8B, CHGA, CDKN1C, MIF, RP11-738O11.13, UFC1, JTB, NDUFA3, RPS27P25, NDUFS5, FAM174B, IGHV1-17,
SMIM18, AC007562.1, DNALI1, CYB5D2, MTERF2, NDUFB8, LYSMD2, COMMD3, COX8A, NSMCE3, MLXIPL, FBXL9P, CRADD, LRRC24, ARF5, BX842568.1, CDIPTOSP, CRB3, TAMALIN, IER3, ISL1, BLOC1S1, RP11-788M5.3, RP11-545G3.2, MTND5P22,
SF3B5, DUSP23, GLT8D2, AC139712.1, TSR3, CD72, RBP1, RPH3AL, SCT, KBTBD3, SCGB2A1, CNMD, TMEM179B, HDDC3, DACH2, RP11-404K5.2, TMEM59, SYNE4, H2AJ, TM2D1, HPCA, BOLA1, RP11-116B19.2, NPW, NDUFA13,
PEBP1, CD99, SAP18, HSBP1, LAMTOR2, NAA38, DIPK1B, TMEM151A, PMVK, PDX1, UBL5, ATP5MC2, RTBDN, TRAPPC4, SNCB, KRT10, KLHDC8A, NDUFC2, IMP3, TMEM219, SNX3P1X, GDAP1L1, RDH12, RP11-723C11.2, STBD1,
CAMTA1, RNASEH2C, C19orf81, H2AC18, SMARCD3, ARL2, FFAR1, C1orf50, NME3, TERF2IP, TAGLN3, SOCS1, ACTL6B, PTS, CFAP95, RP11-396C23.3, SYNGR3, AP000654.5, CEBPD, SFTPD, TMED6, HSPE1P9, CISD1, TRAPPC3, AC084290.2,
FAAP20, BEND5, PDCD6IPP2, NKX2-2, DNLZ, CACNA2D1, ZNHIT2, TPGS1, RIMKLA, MRLN, H3P6, PRR18, SAP18P2, RP5-1065J22.2, PROC, TZMP1, RPS27P27, RP11-579O24.1, TMEM37, DISP3, SDHAF2, NPC2, OVCA2, ELOB, ZNF885P
